Organism: Mus musculus
Source: Mouse Genome Informatics, Mammalian Phenotype annotations of single-gene genotypes

Genes whose perturbation gives this phenotype (2):
- Cdk5rap3 (CDK5 regulatory subunit associated protein 3): Cdk5rap3<tm1b(EUCOMM)Hmgu>/Cdk5rap3<tm1b(EUCOMM)Hmgu> PMID:30635284
- Onecut1 (one cut domain, family member 1): Onecut1<tm1Flem>/Onecut1<tm1Flem> PMID:16103213

Phenotype: abnormal hepatoblast differentiation
developmental anomaly or inability of hepatoblasts to differentiate into hepatocytes and cholangiocytes
Identifier: MP:0012242
Parent terms: is a abnormal hepatoblast morphology
